Organism: Arabidopsis thaliana
Source: miEAA, miRBase Seed family mature

microRNAs (5):
ath-miR5645e, ath-miR5645b, ath-miR5645d, ath-miR5645f, ath-miR5645a

microRNA set: UUUGAGU
